Organism: Homo sapiens
Source: Human Phenotype Ontology gene annotations

Genes with this phenotype in their diseases (1):
- TM2D3 (TM2 domain containing 3): neurocardiorenal malformation syndrome (OMIM:621379, 1/1)

Phenotype: Tearfulness
A feeling of sadness characterized by episodes of crying that can occur suddenly and are not easily controlled in social situations.
Identifier: HP:0033705
Synonyms: Crying episodes
Parent terms: is a Abnormal demeanor
